microRNA set: NONMMUG027943
Species: Mus musculus
Database: miEAA, NPInter precursor

microRNAs (6):
mmu-mir-125a, mmu-mir-223, mmu-mir-132, mmu-mir-125b-1, mmu-mir-150, mmu-mir-212
